Organism: Homo sapiens
Source: Enrichr library CellMarker 2024
Set type: marker genes of a cell type
Resource: http://bio-bigdata.hrbmu.edu.cn/CellMarker/

Genes (24):
ANPEP, CD14, CD19, CD34, CD44, CD70, ERBB2, ITGA5, ITGAV, ITGB1, KIT, MME, NANOG, NCAM1, NGFR, NT5E, PECAM1, POU5F1, PTPRC, SOX2, TFRC, THY1, TNFRSF1A, VCAM1

Set: Mesenchymal Stem Cell Adipose Tissue Human
